Gene list: MP_ABNORMAL_BROWN_ADIPOSE_TISSUE_PHYSIOLOGY
Species: Mus musculus
Database: MSigDB 2026.2.Mm, Mammalian Phenotype Ontology
Description: any functional anomaly in the thermogenic form of adipose tissue that is composed of brown adipocytes
Exact source: MP:0011698

Members (32):
Kdm3a, Ccdc7a, Oma1, Ripk1, Plin1, Cebpb, Mcrip2, Appl1, Prkg1, Fgf21, G0s2, Abhd15, Taf7l, Igf2bp2, Slc25a48, Acot11, Letmd1, Ffar4, Lipe, Cd36, Npffr2, Lpin1, Ccdc92, C2cd5, Fabp3,
Selenov, Plekhn1, Ccny, Hacd2, Agpat2, Acadvl, Gadd45g
